GO term: alpha-L-fucosidase activity
Species: Xenopus tropicalis
Database: Gene Ontology annotations
Description: Catalysis of the reaction: an alpha-L-fucoside + H2O = an alcohol + L-fucose.
Identifier: GO:0004560
Parent terms: is a fucosidase activity
Aspect: molecular function
Evidence codes: IBA biological aspect of ancestor; IEA electronic annotation

Genes annotated directly (2):
- fuca1 (alpha-L-fucosidase 1): enables, IEA; IBA
- fuca2 (alpha-L-fucosidase 2): enables, IEA; IBA
